Organism: Homo sapiens
Source: Harmonizome dataset GeneRIF Biological Term Annotations
Set type: biological term
Association: gene-biological term associations from literature-supported statements describing functions of genes
Measurement: association by literature curation

Genes (667):
AADAC, ABCA3, ABCC6, ABCG2, ABL1, ACADS, ACSL3, ACVRL1, ADAM17, ADAM19, ADAMTS13, ADCY3, ADORA2A, ADRA2B, ADRB1, ADRB2, AGER, AGPAT3, AGR2, AGTR1, AHSA1, AIFM1, AKT1, AKT2, ALDH3B1,
ALG13, ALG14, ALG2, ALPP, AMFR, ANK1, ANO1, ANPEP, APOA4, APOA5, APOB, APOE, APP, APPL1, AQP2, ARF1, ARF6, ARFGEF1, ARFGEF2, ARHGAP32, ARL6IP1, ARMC10, ASNS, ATAD3A, ATF4,
ATF6, ATG14, ATG16L1, ATL1, ATM, ATP1B2, ATP2A1, ATP2A2, ATP2A3, ATP2C1, ATP6AP2, ATP7B, ATP8A2, ATP8B1, ATXN3, AUP1, AVP, BACE1, BAG6, BAX, BBC3, BCAP31, BCL2, BCL2L11, BCR,
BECN1, BEST1, BET1, BFAR, BHMT, BIK, BIRC2, BIRC5, BMP2, BMPR2, BNIP1, BSCL2, C1GALT1C1, C1RL, C2CD4A, C6orf120, CA4, CACNG2, CALHM1, CALR, CALR3, CANX, CAPN1, CAPN2, CASP3,
CASP4, CASP8, CASP9, CASQ1, CASQ2, CASR, CAV1, CCL2, CCND1, CCR5, CD1D, CD4, CDC42, CDC50A, CDH1, CDH2, CDKAL1, CDKN1A, CEBPB, CERS6, CFL1, CFLAR, CFTR, CHERP, CHODL,
CKAP4, CLCN1, CLCN4, CLCN5, CLIC2, CLN3, CLN5, CLN6, CLU, CMTM2, CNGA3, CNIH1, CNR1, COG1, COG3, COG5, COL1A2, COL4A3, COL6A1, COMP, COPG1, CPA1, CPT1C, CREB3L3, CREBZF,
CRELD1, CRELD2, CRHR1, CRTAP, CSNK2A1, CSNK2A2, CSNK2B, CTNNB1, CTSW, CXCL14, CXCL8, CXCR4, CYB5R3, CYB5R4, DCN, DDIT3, DERL1, DGCR6, DHCR24, DHCR7, DHRS3, DIO2, DMPK, DNAJB11, DNAJB2,
DNAJC10, DNAJC3, DNM1L, DOLK, DRD2, DSPP, E2F1, EDEM1, EDEM2, EDN1, EDNRB, EEF2K, EGFR, EGLN2, EIF2A, EIF2AK1, EIF2AK2, EIF2AK3, EIF2S1, ELOVL5, EMD, ENTPD5, EPM2A, ERAP1, ERAP2,
ERBB2, ERBB3, ERGIC3, ERLEC1, ERLIN2, ERN1, ERO1A, ERO1B, ERP44, ERVK-6, ETFA, FADD, FGA, FGB, FGF19, FGF2, FGF21, FGG, FKBP10, FKBP14, FKRP, FLT1, FOS, FOXA2, FUS,
G6PC2, GAA, GABBR1, GABBR2, GABRB3, GALNT1, GALNT2, GALR2, GAS1, GBA1, GBF1, GDF15, GET3, GET4, GFER, GH1, GHRL, GHSR, GIMAP5, GJA1, GJB1, GJB2, GJB3, GJC3, GLRA1,
GLUD1, GLUD2, GNLY, GNPTAB, GNRHR, GPC3, GPER1, GRIK1, GRIN1, GRIN2A, GRIN2B, GSK3B, GYPA, HACD2, HAMP, HAX1, HDAC4, HERPUD1, HFE, HIF1A, HLA-B, HLA-F, HM13, HMGB1, HMGCR,
HMOX1, HNF4A, HP, HPSE, HRC, HRK, HSD11B1, HSP90AA1, HSP90B1, HSPA4, HSPA5, HSPA8, HSPH1, HTR2C, HTR3A, HTR3B, HTRA1, HTRA2, HTT, HYOU1, IAPP, ICMT, IFNG, IGF1, IGF2BP2,
IGFBP1, IL10, IL12A, IL12B, IL15, IL15RA, IL1B, IL23A, IL23R, IL24, IL2RG, INHBA, INS, INSR, IQGAP1, IRS1, IRS2, ITGA2B, ITGB3, ITPR1, ITPR2, ITPR3, JKAMP, KCNH2, KCNJ11,
KCNJ3, KCNK9, KCNMA1, KCNN3, KCNN4, KCNQ4, KDELR1, KDSR, KIR3DL1, KITLG, KLHL14, KLRC3, KLRD1, KLRK1, KPNA2, KPNB1, KSR1, KTN1, L1CAM, LBR, LCK, LCN2, LDLR, LMAN1, LMNA,
LNPK, LPL, LRRK2, LSG1, LTF, LYPLA1, LYVE1, MAN1A1, MAN1B1, MAP2, MAP2K1, MAP3K5, MAPK14, MAPK8, MAPK9, MAPT, MC4R, MCL1, MIA2, MICA, MIR1291, MIR205, MIR221, MIR222, MIR378A,
MIR708, MLC1, MLEC, MLST8, MOGS, MOXD1, MRAP, MSR1, MSRB1, MTDH, MTNR1A, MTOR, MTTP, MX1, MYC, MYO1C, MYOC, NAF1, NCK1, NECTIN1, NEU4, NF1, NFATC1, NFE2L3, NFKB1,
NFX1, NGLY1, NIPA1, NNAT, NOS2, NOTCH3, NOX4, NPHS2, NR4A1, NRBP1, NUS1, OBSCN, OPRD1, OPRM1, ORAI1, OS9, OSBP, OSBPL1A, P2RX7, P3H1, PACS2, PAK2, PANX1, PANX3, PARP16,
PAWR, PCK2, PCSK9, PDCD6, PDE4D, PDIA2, PDIA3, PDIA4, PDIA5, PDIA6, PHLDA1, PI4K2A, PI4KB, PIN1, PITPNB, PKD1, PKD2, PLA2G4A, PLA2G6, PLAGL2, PLK1, PLN, PLOD1, PLP1, PMAIP1,
PMEL, PMP22, POFUT1, PON2, PPARA, PPIB, PPP1R15A, PPP1R1A, PRDX4, PREB, PRKAA2, PRKAB1, PRKACA, PRKCA, PRKCE, PRKCSH, PRKN, PRNP, PROC, PROM1, PROS1, PSEN1, PSEN2, PSMD10, PSMG1,
PTEN, PTGIS, PTGS2, PTH, PTPN1, PTPN2, PTPRA, RAB10, RAB18, RAB1A, RAB27A, RAB3GAP1, RAB3GAP2, RABAC1, RAF1, RASGRF1, RASGRF2, REEP1, REEP3, REEP4, REL, RELA, RET, RGR, RGS16,
RHBDD2, RHBDF1, RHO, RHOA, RHOBTB2, RIGI, RNF13, RNF139, RNF186, RNF41, ROR2, RPL7, RPTOR, RRBP1, RS1, RSAD2, RTN1, RTN2, RTN3, RTN4, RUNX2, RYR1, RYR2, S100A1, S100P,
SAMD8, SAR1A, SARAF, SCAP, SCD, SDF4, SEC13, SEC16A, SEC23A, SEC23IP, SEC24B, SEC31A, SEC31B, SEC61A1, SEC61B, SEC62, SEC63, SEL1L, SELENOK, SELENOS, SERPINA1, SERPINF1, SERPINH1, SERPINI1, SFTPA2,
SFTPC, SGMS1, SHH, SIGMAR1, SLC18A1, SLC37A1, SLC37A2, SLC39A7, SLC4A1, SLC8A1, SLC9A1, SLN, SMG8, SNCA, SOAT1, SOCS3, SOD1, SP7, SPARC, SPG11, SRC, SREBF1, SREBF2, SRI, SRPX,
STARD3, STARD3NL, STARD4, STAT5A, STAT5B, STIM1, STIM2, STING1, STK11, STT3A, SUMF1, SUPT20H, SYVN1, TAP1, TAP2, TAPBP, TARDBP, TBC1D20, TCF19, TCHP, TERT, TESPA1, TFG, TG, TGFB1,
TGM2, TLR4, TM7SF2, TMBIM6, TMEM214, TMF1, TMTC3, TMX3, TNFRSF10B, TNFRSF1A, TNFSF10, TOR1A, TOR1AIP1, TOR1AIP2, TP53, TPT1, TRAP1, TRIB1, TRIB3, TRIM13, TRIP11, TRPC1, TRPC4, TRPC4AP, TRPM8,
TRPV1, TRPV4, TRPV6, TSC1, TSC2, TTR, TUBA1A, TXNDC12, TXNIP, TYROBP, UBE2G1, UBE2G2, UBE2J1, UBE2J2, UBL4A, UCHL1, UFD1, UGGT1, ULBP1, ULBP2, UMOD, USO1, VAPA, VAPB, VCP,
VEGFA, VKORC1, VMP1, VRK2, VWF, WASHC5, WLS, XBP1, YIPF5, YOD1, YWHAB, YWHAQ, YWHAZ, ZDHHC2, ZFAND2B, ZFYVE26, ZW10

Gene list: reticulum
The second compartment of the stomach of a ruminant in which folds of the mucous membrane form hexagonal cells. (BRENDA Tissue and Enzyme Source Ontology, BTO_0000347)
